# SOHLH2 (spermatogenesis and oogenesis specific basic helix-loop-helix 2)

Organism: Homo sapiens
Source: ChEA3 tissue library, innate immunity
Content: genes co-expressed with the factor in samples of this tissue

Co-expressed genes (300):
RAB44, AZU1, GFI1, MYB, CTSG, ELANE, NUCB2, NEIL3, MS4A3, CLTCL1, NTNG2, SAMD10, MPO, KRT18P60, SLC43A1, GOLGA8R, NXF3, KNOP1P4, QTGAL, PRTN3, BAHCC1, GOLGA8N, ISL2, LL0XNC01-73E8.1, TGM5,
MRPL42P6, RP11-802O23.4, RP11-578F21.13, MSRB3, PRRT4, RP11-578F21.10, RNF220, HOXA10, CLEC2A, MAZ, ADGRA2, ERLIN1, AC055876.1, INSR, LYST, H3C2, ANO7, GLO1, SUMO2P14, MYC, RP11-12A20.6, HOXA13, ARMH1, AC159540.14, MROH6,
BOD1L2, CAB39L, RNF24, H2BC13, PDYN, HOXC10, RP1-85D24.3, MCIDAS, GOLGA8M, CEP152, STAR, RP11-1259L22.2, PDCD6IPP2, CEBPE, HOXC5, COX8C, RP11-382B18.5, H2AC13, UHRF2P1, IRX3, PRG2, GOLGA8J, KMT2D, ADGB, NDUFB4P6,
WDR90, CLEC2B, PMS2P3, RP11-392E22.9, PDP2, OLIG1, HOXA11, DEFA1, UROC1, HOXA9, ANKRD36C, RP11-555K2.2, KCNJ13, MID1IP1, HOXC4, ANKRD27, ARG1, H2BC17, RBM26, PDK1, PTX4, PPARGC1A, RP11-162G10.1, MSH5, BMI1,
TAF1D, AC009065.1, SRM, TERT, DDX11, MCTP2, H3C3, CTD-2566J3.2, CDH24, H2AC11, CCDC15, TXLNG, RPL17, SLC17A9, FBRSL1, MAPK12, MTND4P32, GARS1, IGSF10, KRTAP4-16, NBEAL1, MPV17L, RUSF1, TAF4B, RP11-359P18.7,
LLNLR-304A6.2, U2SURP, P2RY2, RP11-568G11.4, RPL37, UBAP2, RNF44, FDFT1, HOXA3, STK35, CST7, BNIP3P42, PRTG, PXK, ZNF37A, PRB4, SRPK1, RPS17, ANKRD28, CCDC144A, AC021876.4, SLC25A10, SPDYE22P, RP11-312P21.2, TAS2R18P,
DIAPH2, RP11-184I16.3, DUXAP9, RPS2, SMC4, C21orf58, EPX, EIF2S3, MYCBP2, ANKRD18A, AC083855.5, CPSF1, AL365181.1, SRSF11, AC004057.1, OGFOD1P1, AK2, HNRNPA1P68, STAG3L3, S100P, ZNF121, EIF3E, SRP72, H3C10, SMIM43,
MBD6, RP11-274B21.2, RP11-134N8.2, LRP3, MTATP6P1, CEBPZOS, THOC2, GS1-184P14.2, SNAPC4, H3C15, H3C14, H2BC11, MYSM1, CICP16, AL589743.1, RP3-521E19.3, SRRM1, AFF2, SETDB2, ATXN2L, AL590762.10, CYP11B1, ANAPC1, EIF2S2, RBM28,
VPS13A, ANKRD36, TPP2, CCDC66, RP11-214J9.1, RPS4X, WASH5P, RPL23AP50, RP11-384K6.6, SCMH1, TMEM247, H2BC7, MRPL3, RP11-206L10.2, ORM2, MKRN5P, METAP1D, SPDYE5, NFIC, RPS26P6, CTC-571O20.1, RPL23AP17, NPIPB5, U2AF2, PRSS57,
KCNK5, SF3A2, SATB2, CREB3L2, RP11-815J4.6, SERPINB10, ASS1, N4BP2L2, CTD-2369P2.12, ATL2, RWDD4P2, OR7E94P, RP11-1134I14.2, RP11-259G18.2, GTF2IP20, SMG1P7, AC004381.6, ARHGAP11A, HOXC6, SCML2, PITX1, ZNF318, MTCO3P19, FOXP4, PDHA1P1,
POLR2J3, AGAP7P, MCM8, TPST2P1, MTCO1P28, LMAN1, H3C7, RLIM, CEP192, NPIPB11, MAP7D3, DHCR7, ALDH18A1, ADGRG3, HNRNPA1P76, RBMS2P1, ARHGAP11B, CTA-246H3.11, RP11-107K17.2, RP11-1023L17.2, FAM157A, GTF2IP12, RP11-534P19.1, KNTC1, SERTAD4BP,
POM121, PHF12, KCNV2, TCERG1, CEL, MIS18A, CDCA7L, TIGD1, HERC2P10, ATP8B3, IMPA2, RP3-405J10.2, RP11-466H18.1, MT-CO2, BRD4, TMEM201, RPL4, SUGP2, XRCC2, GIGYF1, GP6, PMS2P10, ZC3H11A, LRRC37A, AL590762.11
